HP_EOSINOPHILIC_INFILTRATION_OF_THE_ESOPHAGUS
Homo sapiens, MSigDB 2026.2.Hs, Human Phenotype Ontology

Eosinophilic infiltration of the esophagus. Infiltration of numerous eosinophils (usually greater than 15 per high power field) into the squamous epithelium of the esophagus, and layering of eosinophils on the surface layer of the esophagus. [PMID:27158535]

Exact source: HP:0410151

Members (14):
KDM6B STAT6 SMAD2 TGFB1 TGFB2 STAT3 SMAD3 DSG1 FEM1B TGFB3 DOCK8 IPO8 TGFBR2 TGFBR1
